GO term: inositol 1,4,5-trisphosphate-gated calcium channel activity
Species: Caenorhabditis elegans
Database: Gene Ontology annotations
Description: Enables the transmembrane transfer of a calcium ion by a channel that opens when inositol 1,4,5-trisphosphate (IP3) has been bound by the channel complex or one of its constituent parts.
Identifier: GO:0005220
Synonyms: inositol 1,4,5-trisphosphate-sensitive calcium-release channel activity; inositol-1,4,5-trisphosphate receptor activity; InsP3 receptor; IP3 receptor activity
Parent terms: is a intracellularly gated calcium channel activity
Aspect: molecular function
Evidence codes: IBA biological aspect of ancestor; IEA electronic annotation; ISS sequence or structural similarity

Genes annotated directly (1):
- itr-1 (Inositol 1,4,5-trisphosphate receptor itr-1): enables, IEA; IBA; ISS PMID:10499793
